# RAP1GAP2

Organism: Homo sapiens
Source: Harmonizome dataset Pathway Commons Protein-Protein Interactions
Set type: interacting protein
Association: protein-protein associations from low-throughput or high-throughput protein-protein interaction data
Measurement: association by data aggregation

RAP1 GTPase activating protein 2. This gene encodes a GTPase-activating protein that activates the small guanine-nucleotide-binding protein Rap1 in platelets. The protein interacts with synaptotagmin-like protein 1 and Rab27 and regulates secretion of dense granules from platelets at sites of endothelial damage. Multiple transcript variants encoding different isoforms have been found for this gene. [provided by RefSeq, Sep 2009] (NCBI Entrez Gene Database, 23108)

Genes (10):
PRKACA, PRKACB, PRKACG, PRKG1, RAP1A, RAP1B, UBC, WNK1, YWHAE, YWHAZ

Link: http://www.ncbi.nlm.nih.gov/gene/23108
